# regulation of RNA metabolic process (GO:0051252)

Organism: Mus musculus
Source: miEAA, GO Annotations indirect mature

microRNAs (9):
mmu-miR-362-5p, mmu-miR-136-5p, mmu-let-7b-5p, mmu-miR-124-5p, mmu-miR-5126, mmu-miR-541-5p, mmu-miR-466q, mmu-miR-3971, mmu-miR-181a-5p
